Set: mitotic sister chromatid segregation
Species: Homo sapiens
Database: Harmonizome dataset GO Biological Process Annotations 2023
Description: The cell cycle process in which replicated homologous chromosomes are organized and then physically separated and apportioned to two sets during the mitotic cell cycle. Each replicated chromosome, composed of two sister chromatids, aligns at the cell equator, paired with its homologous partner. One homolog of each morphologic type goes into each of the resulting chromosome sets. (Gene Ontology, GO_0000070)
Link: http://amigo.geneontology.org/amigo/term/GO_0000070
Set type: biological process
Association: gene-biological process associations from curated gene annotations
Measurement: association by literature curation

Genes (112):
CHMP6 STAG1 TENT4A CUL3 NCAPG2 AAAS NCAPD3 CHMP7 KIF14 ESPL1 WAPL NCAPH TTN TUBG2 KIF11 SEH1L CLASP2 INO80 CHMP2B DIS3L2 ZWINT STAG2 PSRC1 BOD1 NCAPG
FLNA ZNF207 NCAPH2 CEP55 SPDL1 KNSTRN CDC23 PDCD6IP NUSAP1 TPX2 DCTN2 EML3 CLASP1 MIS12 RHOA SMC2 AKAP8L VPS4B OFD1 CCNB1 CHMP2A TUBG1 SPAG5 KNTC1 MISP
CHMP4A CHEK2 EML4 ZW10 ANKRD53 WRAP73 NUP62 TEX14 MAP9 RAN VPS4A KIF2A CHMP3 KIF18B DLGAP5 PLK1 KIF18A NUDC CENPI KPNB1 MZT1 SMC3 KIF2C CEP192 ABRAXAS2
GOLGA2 CHMP1A NSL1 CENPK PRC1 KIF22 SPICE1 KLHL22 SGO1 NDC80 KIFC1 DSN1 BECN1 CHMP5 SMC1A PINX1 CENPE LSM14A CDCA8 SMC4 BCCIP NCAPD2 KIF3B CCDC61 KIF25
KIFC2 KIF23 ARHGEF10 CHMP1B CDCA5 KMT5A ABRAXAS1 PHF13 PIBF1 RAB11A RRS1 CHMP4C
